# HES2 (hes family bHLH transcription factor 2)

Organism: Homo sapiens
Source: ChEA3 tissue library, adipose
Content: genes co-expressed with the factor in samples of this tissue

Co-expressed genes (300):
DSG3, SLC13A5, RIMS2, KRT9, RP11-240B13.2, SLCO1A2, NCCRP1, HHLA2, HAMP, ZNF556, SPC25, CFAP54, HHLA1, SFTPB, ELOCP33, CYSLTR1, FUT3, C4orf36, SULT1B1, CASP14, ASTN2, PCDH11Y, CRX, DAND5, TMEM182,
CEACAM22P, PRR19, RHBG, OPHN1, ORC4, ACBD7, TUBB4A, OR4A14P, LIN28B, CCDC150, GSG1, UTS2B, LDLRAD1, CTC-539A10.7, MORC4, MAP3K15, TMEM45A, PCSK5, FSIP2, TBC1D8B, HERC2P5, HERC2P8, CYP8B1, RPS6P20, MYT1L,
PTGES3L, GABRP, HRG, HTR1D, KPNA5, SULT2A1, PCYT1B, MTCO1P1, SLC26A8, STAC2, MTND5P19, XKR9, STRC, AL354828.1, AC110926.4, ADAM3A, SCGB3A2, IZUMO2, RP5-1000K24.2, CFAP97D1, C13orf42, PCDH11X, RP11-624J6.2, HAP1, ELMOD1,
LRRK1, HMGB1P39, FTO, OR7E94P, ADAMTSL3, ATP9B, MED15P9, SLC9A4, L2HGDH, ABHD12B, CDHR4, UNC5D, PACRGL, MOBP, VWA3B, PSPN, NADSYN1, GPR12, CLNK, MROH7, CFAP92, CA5A, SH2D3A, CFAP74, MAST1,
REXO1L1P, RP11-231P20.2, RASEF, CDH8, SLC35E3, TERB1, BCL2L15, GNRHR2, DCDC1, CALB1, ANKRD13C-DT, MAB21L3, RP11-153M7.3, MIPOL1, ST6GAL2, AC105342.1, MAS1, SLC6A20, AP1S3, TCF23, ZNF716, WDR87, NOS2P3, ZNF713, MTND5P32,
BLOC1S6, ATXN3, SPIRE2, ZKSCAN3, PRR23B, RNFT2, PARP15, LRRD1, NIBAN3, NR1I3, POU2AF1, TMEM212, DCX, LDHBP1, GPR82, ZNF554, SLC19A4P, CYP3A43, TMEM52B, NOS1, ZNF793, AL023806.1, SGSM1, VSIG1, GNG4,
AL356289.1, TLCD3B, MTND5P13, CCDC27, AC009967.3, LRTOMT, PTCHD1, RP11-153I24.5, SLC27A5, CHST9, MDS2, ZNF774, SPATA31D2P, FRK, KIAA1328, OLA1P3, HNRNPA1P40, RP11-169L17.3, RP11-382D8.5, AC111200.2, CYP2B6, NEDD4, POU3F4, IYD, PLEKHS1,
SV2C, RPL39L, PRR23C, MCF2L2, PGM5P2, MORN3, OR7D2, P2RX5-TAX1BP3, ZNF365, MTND5P35, FAM227A, GALNTL6, SSX2B, S100A7A, KCNA7, KCNJ6, RP11-566K19.12, IDO2, LRRC57, CACNG8, RP11-331G2.6, AC008565.1, RP11-209M4.1, PRR27, CTB-134H23.3,
HDGFL1, CDC20B, HELB, TMPRSS11BNL, PSG2, ZNF620, ZNF665, IGHVII-30-43, ITIH6, FBXL18, RP11-526A4.1, GABRB2, ZFP42, TSPAN10, ADGRF1, RP11-208P4.1, DAO, C2orf81, RSPH10B2, BCL2L14, FAM228B, RP1L1, NCMAP, MTND2P12, RP11-249L12.1,
SLC28A2, CHRNB4, AC005176.2, SPATA31D5P, RPAP2, STK33, FAR2P1, AC012513.4, SLC44A3-AS1, SLC5A5, TNFRSF9, AQP6, ADGRG4, OR10C1, ANKRD36BP2, GOLGA6L7, PCDHA9, COX6B2, CYP2B7P, RP11-58E21.1, AGBL1, ADAMTS20, LPAL2, SPATA31D1, LYPD5,
MUC17, IL40, C2CD3, AC009299.4, KLK10, ALOX12P2, C12orf76, GYG2P1, ORC6, SLC6A5, CTD-2521M24.4, E2F3P2, PDE4C, SERPINB13, EYA3, FAXC, HTN3, TMEM116, ZNF804B, DNAH8, TMEM145, AGBL4, MGAT4C, ORM1, AC016712.1,
OPN5, LIN28A, KIF6, GOLGA6L1, PEX26, C1orf167, CATSPERG, TDRD12, AC073072.6, TBC1D32, UGT2A1, POU5F1, IL36B, KLF2P4, OTUD6A, ANKRD30B, AP005901.1, KLHL33, FAM241A, CNBD2, FUT8, CAMP, AC074019.2, MTND5P18, GABRQ
